Gene list: icosanoid transport
Species: Homo sapiens
Database: Harmonizome dataset GO Biological Process Annotations 2025
Description: The directed movement of icosanoids into, out of or within a cell, or between cells, by means of some agent such as a transporter or pore. Icosanoids are unsaturated C20 fatty acids and skeletally related compounds. (Gene Ontology, GO_0071715)
Link: http://amigo.geneontology.org/amigo/term/GO:0071715
Set type: biological process
Association: gene-biological process associations from curated gene annotations
Measurement: association by literature curation

Genes (15):
ABCC3, ABCC6, SLCO2A1, SLC22A7, ABCC2, ABCC1, SLC22A1, SLC22A8, SLCO3A1, ABCC4, ABCC11, SLC22A6, ABCC10, SLC22A11, SLC22A2
